Organism: Macaca mulatta
Source: Gene Ontology annotations
Aspect: cellular component
Evidence codes: IEA electronic annotation

Genes annotated directly: part of, IEA (7):
ISCA1, BOLA1, GLRX3, GLRX5, BOLA3, NUBP1, ISCA2

Further genes annotated to more specific terms (10):
CIAO1, CIAO2A, CIAO2B, CIAO3, CIAPIN1, FXN, ISCU, MMS19, NDOR1, NFS1

GO term: iron-sulfur cluster assembly complex
A protein complex capable of assembling an iron-sulfur (Fe-S) cluster.
Identifier: GO:1990229
Parent terms: is a protein-containing complex; part of cytoplasm
Child terms with annotated genes: cytosolic [4Fe-4S] assembly targeting complex (7); mitochondrial [2Fe-2S] assembly complex (3); mitochondrial [4Fe-4S] assembly complex (2)
